Organism: Homo sapiens
Source: Enrichr library BioPlex 2017
Set type: proteins that physically interact with the named protein or belong to its complex
Resource: http://bioplex.hms.harvard.edu/

Genes (13):
- ASAH1 (N-acylsphingosine amidohydrolase 1)
- CCDC22 (CCC complex scaffolding subunit CCDC22)
- CST6 (cystatin E/M)
- CTSH (cathepsin H)
- GYG2 (glycogenin 2)
- PROSER1 (proline and serine rich 1)
- PSPC1 (paraspeckle component 1)
- SERPINA12 (serpin family A member 12)
- SERPINB7 (serpin family B member 7)
- SERPINB8 (serpin family B member 8)
- SFPQ (splicing factor proline and glutamine rich)
- TET2 (tet methylcytosine dioxygenase 2)
- TGM1 (transglutaminase 1)

Set: NONO
